PEX11G (Homo sapiens): relations recorded in MSigDB transcription factor motif sets

PEX11G has its expression controlled by E4F1; NRF1; PAX3.